GO term: protein homodimerization activity
Species: Candida albicans SC5314
Database: Gene Ontology annotations
Description: Binding to an identical protein to form a homodimer.
Identifier: GO:0042803
Parent terms: is a identical protein binding; is a protein dimerization activity
Aspect: molecular function
Evidence codes: IBA biological aspect of ancestor; IEA electronic annotation; IPI physical interaction

Genes annotated directly (2):
- CSU57: enables, IBA
- TIP20 (Tip20p): enables, IPI with CGD:CAL0004642 PMID:12471444

Genes annotated directly: enables, IEA (4):
GPD1, GPD2, MGE1, TBF1
